Organism: Homo sapiens
Source: Harmonizome dataset DisGeNET Gene-Disease Associations
Set type: disease
Association: gene-disease associations curated from genetic association studies
Measurement: genetic association by data aggregation from genome-wide association and other genetic association studies

Genes (461):
ACTB, ADAM29, ADAMTS2, ADO, ADRM1, AGFG1, AGO2, AGR2, AKR1C1, AKT1, ALDH1A1, ALX3, ANGPT2, ANKLE2, ANO1, AOC3, APEX1, APOBEC3B, APP, APRT, AQP3, AR, AREG, ARHGEF7, ARSA,
ASAH1, ASCC1, ASPH, ATM, AURKA, AXIN1, BAG1, BARD1, BAX, BCAS2, BCL2, BCL6, BECN1, BMI1, BMP6, BMP7, BRCA1, BRCA2, BTG2, CA9, CALM2, CBFB, CBLL2, CCDC170, CCDC6,
CCL2, CCN1, CCN5, CCND1, CCNE2, CD24, CD36, CD40, CD44, CD82, CDC20, CDH1, CDK1, CDK3, CDK4, CDK7, CDK8, CDK9, CDKN2A, CENPA, CENPI, CETP, CHEK2, CHKA, CHP1,
CHUK, CIP2A, CITED2, CLOCK, COL11A2, COL18A1, COL1A1, COMMD3-BMI1, COMT, CPA1, CRB3, CREBBP, CRH, CRHR1, CRHR2, CRY2, CTNNB1, CTSD, CXCL12, CXCL8, CXXC5, CYC1, CYP17A1, CYP19A1, CYP1A1,
CYP1B1, CYP2B6, CYP2C19, CYP2D6, CYP3A4, CYP4Z1, DAB2, DCAF1, DCTN3, DDX17, DEK, DKK1, DLC1, DLX4, DNASE1, DNER, DPP3, DUSP7, DYNC1H1, E2F1, E2F2, E2F3, E2F7, E2F8, ECT2,
EGF, EGFR, EIF3F, EIF4A1, EIF4B, EIF4E, EMSY, EPCAM, EPHB2, EPN3, EPRS1, ERBB2, ERBB3, ERBB4, EREG, ERLIN2, ESR1, ESR2, ESRP1, ESRRB, ESRRG, ETS1, EZH2, F9, FASN,
FBXL22, FES, FGF1, FGF10, FGF2, FGF7, FGFR1, FGFR2, FKBPL, FLOT2, FOSL1, FOXA1, FOXC1, FOXM1, FOXP3, FTO, FYN, G0S2, GABPA, GARS1, GATA3, GDE1, GDNF, GFRA1, GGNBP2,
GHR, GHRH, GJA1, GLB1, GLI1, GLI2, GLS, GPER1, GRB2, GRM1, GRN, GRPR, GSN, GSTK1, GSTO1, GSTP1, HDAC2, HDAC5, HDAC6, HEATR6, HIF1A, HOXB13, HOXB3, HOXB5, HPSE,
HSD17B1, HSD17B7, HSF1, HSP90AA1, HSP90AB1, HSPA5, HSPB8, IDO1, IFNA1, IFNA13, IFNB1, IGF1, IGF1R, IGF2R, IGFBP4, IGFBP5, IKBKB, IKBKE, IL10, IL17RB, IL6, INPP4B, IRS1, ISG20, JAG1,
JMJD6, KDM5B, KDR, KIF17, KIF18A, KIF23, KLF5, KMT2C, KRAS, KRT5, LAMTOR5, LEP, LGR6, LHCGR, LINC02210-CRHR1, LOX, LUM, LYN, MAOA, MAP2K1, MAP3K1, MAP3K11, MAP4K4, MAPK1, MAPK3,
MAPT, MARCKS, MASTL, MDM2, MDM4, MEN1, MGP, MKI67, MMP1, MNAT1, MRPS30, MSI2, MSN, MTOR, MUC1, MUL1, MYB, MYC, NAT1, NCOA1, NCOA3, NCOR2, NF2, NFE2L2, NFKB1,
NHERF1, NHS, NNAT, NOS2, NOTCH3, NR0B1, NR2E3, NR3C1, NR5A2, NUS1, OCIAD1, OPN1LW, ORAI3, OSM, P2RX5, PADI2, PAG1, PAK1, PARP1, PCBP4, PCNA, PCSK6, PDCD4, PDE4D, PDGFRB,
PDHA2, PDK1, PEA15, PELP1, PER3, PGR, PHB1, PHB2, PHLDA1, PIAS3, PIK3CA, PIK3CB, PIK3CD, PIK3CG, PITPNB, PKM, PLAAT4, POLD1, PON1, PPARG, PPARGC1B, PPIF, PRCP, PRDX1, PRKAG3,
PRKN, PRL, PRMT2, PTCH1, PTEN, PTK2B, PTK6, PTPN1, PTPN14, PTTG1, PTTG1IP, PXN, RAB27B, RAB31, RAD51, RAI2, RASAL2, RBBP8, RBFOX2, RBM38, RBP2, RET, RGCC, RIGI, RIPK1,
RIPK3, RNF168, ROBO3, RPAIN, RPS6KA1, RPS6KA3, RPS6KA6, RUNX1, RUNX3, S100A7, SCD, SDCBP, SEMA4D, SEPTIN4, SET, SETD1A, SFMBT2, SFRP1, SGK3, SGSM2, SHARPIN, SHBG, SHOX2, SIAH2, SIPA1,
SIRT1, SIRT4, SLC19A1, SLC20A1, SLC5A5, SLC6A14, SLCO2B1, SLCO6A1, SLU7, SMAD1, SMAD2, SMUG1, SNAI2, SOST, SOX2, SP1, SPDEF, SPHK1, SRARP, SRC, SRSF6, ST3GAL1, STAR, STAT1, STAT3,
STAT5A, STAT5B, STC2, STING1, STS, SULT1E1, TADA3, TARBP2, TAS2R38, TCF7L2, TFAM, TFF3, TGFB1, TGFBR2, TK1, TLR9, TMEM14A, TMPO, TNF, TNFRSF10B, TNFRSF11A, TNFRSF11B, TNFSF10, TNFSF11, TOP2A,
TOX3, TP53, TRIM25, TRIM28, TRIM29, TRIP10, TRPM2, TSC1, TSC2, TWIST1, TXNIP, TXNRD1, UBASH3B, UBE2I, UGT2B15, UGT2B17, VEGFA, VRK1, WBP2, WDR7, WNT1, WNT5A, WNT7A, WWC1, WWP1,
XBP1, YAP1, YBX1, YPEL3, ZBTB12, ZEB1, ZFHX3, ZNF217, ZNF365, ZNF366, ZNF423

Set: Oestrogen Receptor Positive Breast Cancer
Link: https://www.disgenet.org/browser/0/1/0/C2938924
